Organism: Homo sapiens
Source: Harmonizome dataset CTD Gene-Chemical Interactions
Set type: chemical
Association: gene-chemical associations by manual literature curation
Measurement: association by literature curation

Genes (12):
- ADRB1 (adrenoceptor beta 1)
- ADRB2 (adrenoceptor beta 2)
- AMD1 (adenosylmethionine decarboxylase 1)
- AOC1 (amine oxidase copper containing 1)
- BCL2 (BCL2 apoptosis regulator)
- CASP3 (caspase 3)
- CASP9 (caspase 9)
- EIF3B (eukaryotic translation initiation factor 3 subunit B)
- NOS2 (nitric oxide synthase 2)
- ODC1 (ornithine decarboxylase 1)
- TGM2 (transglutaminase 2)
- TIA1 (TIA1 cytotoxic granule associated RNA binding protein)

Gene set: Putrescine
A four-carbon alkane-alpha,omega-diamine. It is obtained by the breakdown of amino acids and is responsible for the foul odour of putrefying flesh. (Chemical Entities of Biological Interest Ontology, CHEBI_17148)
Link: http://ctdbase.org/detail.go?type=chem&acc=D011700
